Organism: Nakaseomyces glabratus CBS 138
Source: Gene Ontology annotations
Aspect: cellular component
Evidence codes: IEA electronic annotation

Genes annotated directly (1):
- CAGL0D02816g: located in, IEA

GO term: perinucleolar compartment
The perinucleolar compartment (PNC) is a subnuclear structure associated with, but structurally distinct from, the nucleolus. The PNC contains large amounts of the heterogeneous nuclear ribonucleoprotein complex (hnRNP) called hnRNP 1 (PTB). Many RNA binding proteins as well as RNA polymerase III transcripts are highly enriched in this compartment. PTB and pol III transcripts are required for the integrity of the PNC.
Identifier: GO:0097356
Synonyms: perinucleolar region
Parent terms: is a cellular anatomical structure; part of nuclear lumen
